Organism: Homo sapiens
Source: miEAA, miRWalk GO mature

microRNAs (21):
hsa-let-7b-5p, hsa-miR-1-3p, hsa-miR-124-3p, hsa-miR-125b-5p, hsa-miR-130b-3p, hsa-miR-141-3p, hsa-miR-186-5p, hsa-miR-19b-1-5p, hsa-miR-19b-3p, hsa-miR-200a-3p, hsa-miR-200b-3p, hsa-miR-200c-3p, hsa-miR-26b-5p, hsa-miR-296-3p, hsa-miR-335-5p, hsa-miR-423-5p, hsa-miR-429, hsa-miR-455-3p, hsa-miR-615-3p, hsa-miR-744-5p, hsa-miR-96-5p

microRNA set: GO0048568 embryonic organ development
